# GO0018149 peptide cross linking

Organism: Mus musculus
Source: miEAA, miRWalk GO mature

microRNAs (6):
mmu-let-7b-5p, mmu-miR-124-3p, mmu-miR-17-5p, mmu-miR-1a-3p, mmu-miR-29a-3p, mmu-miR-29b-3p
